ATXN7
Homo sapiens, miEAA, NPInter mature

microRNAs (112):
hsa-miR-449b-3p hsa-miR-1283 hsa-miR-126-3p hsa-miR-377-3p hsa-miR-34a-3p hsa-miR-548f-3p hsa-miR-548u hsa-miR-181c-3p hsa-miR-597-5p hsa-miR-181b-5p hsa-miR-424-3p hsa-miR-302f hsa-miR-92b-3p hsa-miR-181a-3p hsa-miR-3074-3p hsa-miR-302d-3p hsa-miR-432-3p hsa-miR-548a-5p hsa-miR-1323 hsa-miR-1183 hsa-miR-302b-3p hsa-miR-365a-3p hsa-miR-1914-3p hsa-miR-188-3p hsa-miR-221-3p
hsa-miR-640 hsa-miR-548w hsa-miR-199a-3p hsa-miR-2115-3p hsa-miR-19a-3p hsa-miR-1827 hsa-miR-589-3p hsa-miR-1250-5p hsa-miR-92a-1-5p hsa-miR-4262 hsa-miR-592 hsa-miR-548p hsa-miR-181d-5p hsa-miR-182-3p hsa-miR-940 hsa-miR-32-3p hsa-miR-548b-3p hsa-miR-367-3p hsa-miR-548a-3p hsa-miR-495-3p hsa-miR-34c-3p hsa-miR-548h-5p hsa-miR-2117 hsa-miR-629-3p hsa-miR-369-3p
hsa-miR-891b hsa-miR-7-2-3p hsa-miR-363-3p hsa-miR-143-3p hsa-miR-4302 hsa-miR-4327 hsa-miR-3173-3p hsa-miR-579-3p hsa-miR-125b-2-3p hsa-miR-548x-3p hsa-miR-146a-3p hsa-miR-624-3p hsa-miR-19b-1-5p hsa-miR-548l hsa-miR-3140-3p hsa-miR-493-3p hsa-miR-449a hsa-miR-509-3p hsa-miR-616-3p hsa-miR-302c-3p hsa-miR-3163 hsa-miR-548c-3p hsa-miR-25-3p hsa-miR-548i hsa-miR-664a-3p
hsa-miR-1267 hsa-miR-657 hsa-miR-1911-3p hsa-miR-642a-5p hsa-miR-202-3p hsa-miR-452-3p hsa-miR-548d-3p hsa-miR-3065-3p hsa-miR-650 hsa-miR-548o-3p hsa-miR-144-3p hsa-miR-141-3p hsa-miR-361-3p hsa-miR-2114-3p hsa-miR-548m hsa-miR-373-3p hsa-miR-16-1-3p hsa-miR-28-3p hsa-miR-548n hsa-miR-548g-3p hsa-miR-324-3p hsa-miR-199b-3p hsa-miR-365b-3p hsa-miR-425-3p hsa-miR-514b-3p
hsa-miR-153-3p hsa-miR-577 hsa-miR-760 hsa-miR-7-1-3p hsa-miR-4273 hsa-miR-342-3p hsa-miR-607 hsa-miR-331-3p hsa-miR-216a-3p hsa-miR-548e-3p hsa-miR-548j-5p hsa-miR-200a-3p
